Organism: Homo sapiens
Source: Gene Ontology annotations
Aspect: biological process
Evidence codes: IEA electronic annotation; IMP mutant phenotype; ISS sequence or structural similarity

Genes annotated directly (4):
- PTEN (phosphatase and tensin homolog): involved in, IMP PMID:27919618
- NEUROD2 (neuronal differentiation 2): involved in, ISS; IEA
- NSMF (NMDA receptor synaptonuclear signaling and neuronal migration factor): involved in, ISS
- REST (RE1 silencing transcription factor): involved in, IMP PMID:18570921

Genes annotated directly: involved in, IEA (5):
- CALR (calreticulin)
- ADSS2 (adenylosuccinate synthase 2)
- HPCA (hippocalcin)
- SLC9A1 (solute carrier family 9 member A1)
- PALM (paralemmin)

GO term: cellular response to electrical stimulus
Any process that results in a change in state or activity of a cell (in terms of movement, secretion, enzyme production, gene expression, etc.) as a result of an electrical stimulus.
Identifier: GO:0071257
Parent terms: is a response to electrical stimulus; is a cellular response to abiotic stimulus
